# SOHLH1 (spermatogenesis and oogenesis specific basic helix-loop-helix 1)

Organism: Homo sapiens
Source: ChEA3 tissue library, lymphatic
Content: genes co-expressed with the factor in samples of this tissue

Co-expressed genes (300):
RP11-598O8.1 ZNF652P1 OR5P1P VSX2 PRELID3BP3 RP11-420H19.1 RPL5P2 GCNT1P2 RP11-367O10.1 RP11-18O15.1 AC012497.2 RPS2P39 MTRF1LP1 OR5AP1P HNRNPA1P58 RP11-12D5.5 RP11-438E8.2 RP1-102E24.6 RP11-115M14.1 BNIP3P38 RP11-1394O16.1 RP11-34P1.4 AC068491.3 OR14L1 RPL35P8
RPL23AP27 EIF1P5 ZNF736P6Y RP11-31K23.1 GAPDHP22 ZNF92P2 OR6T1 NIP7P2 PDCD5P1 RPL23P4 RP6-22P16.1 SUMO2P18 AC092159.1 RP11-540B6.2 CICP7 RP11-302F12.4 SLC25A51P3 SAR1AP3 RP1-140J1.4 RP11-478C1.8 DPPA5P2 RP11-21C4.4 AL590762.7 AP000936.5 RP11-175I17.6
RP11-511B7.1 SLC4A9 RP11-201K10.3 AC108039.3 OR4K5 KB-1592A4.16 KRT8P25 APOOP1 ARHGAP40 RPS18P1 CTD-2024I7.1 RP11-451O13.1 RP11-331H13.1 CCNB1IP1P1 TREML1 RP4-591B8.2 PTP4A1P1 OR5M11 RPL12P9 HSPA8P19 CTD-3187F8.7 MTHFD2P7 RP11-436M15.1 RP11-162A23.5 MTCO1P19
TBL1Y RP11-476M19.1 RP11-57B24.1 RP11-155G15.3 PGDP1 GU182351.10 SUMO2P6 GHC-210E9.2 TUBB8P4 RP11-789L4.1 POM121L10P HMGN2P41 RP5-967N21.7 CASR RP11-29O6.2 GS1-257G1.1 RP11-816B4.1 RP11-323I15.3 CAPNS1P1 RP11-409K15.1 RP4-789D17.4 AC009274.6 YRDCP2 RP11-439I14.1 RP11-162D9.1
RP11-363H12.1 RP11-612J15.3 GYG1P1 RP11-540B6.3 PAX4 CCL17 RP11-11C20.1 RP11-346C16.1 CTB-52I2.3 AC010900.2 HIGD2B AL022237.3 KCTD9P5 METTL8P1 RBPJP6 SELENOWP1 OR56B4 RP11-1166P10.7 ZNF602P TUBBP8 RP11-39H3.1 LYPLA1P3 GZMB RPL37P3 TMPOP2
DDX18P6 ILF2P2 RP1-172N19.4 CLUHP11 WBP1LP8 RP11-114F3.5 GRIN1 RPL3P5 RPL12P44 AKR1B1P4 RP11-446E24.4 UBA52P3 FAM181A FNTAP1 LRRN3 CHCHD2P3 RP11-295P9.2 RP11-45P15.2 RPL7AP73 AC024937.2 RP1-15D7.1 RP11-548B3.3 RP11-507K13.6 RP11-707G14.8 RP11-348M3.2
COX6B1P4 TUBB1P1 RP11-565J7.1 SPINK4 GOLGA8CP GALP HMHB1 SRD5A3P1 RP11-503I22.2 ETV3L DAP3P1 MYL12BP1 LHX1 RP11-347H15.5 TNRC18P3 RPS26P34 RPA2P2 RP11-328J14.2 CFL1P7 RP11-8H2.1 BTF3P6 MAGEB3 RP11-574K11.27 RPL5P20 RP11-474L23.3
FCF1P10 SIGLECL1 APOBEC4 CCNYL3 RP11-735A19.2 GYG1P3 FTLP1 EIF1P6 TUBB8P2 AC007389.2 DDX11L1 IL27 CTD-3107M8.2 MOB3C RPL23AP21 RANP3 LDHAP1 RP11-278L15.7 ALG1L10P CCL22 TMA16P1 RP11-582E3.5 RPL5P26 KATNBL1P2 PPIAP6
GAPDHP32 RP11-1099M24.8 LACC1 HMGN2P8 RP11-115C21.4 FKBP1B LHFPL4 SLC25A39P1 RPSAP63 MTATP6P3 INSM2 RP11-83M16.3 NOP56P3 IL26 RP11-170L3.4 CYCSP23 TEDDM1 HMGN2P18 KRT8P22 SMARCE1P2 PIGFP2 ITM2BP1 CDH20 RUMY1 KCNN1
RP11-224O19.4 DUX4L17 C22orf31 SRSF10P1 SNRPD2P2 RP11-115A15.2 MTFR2 TIGD4 LRGUK CDK7P1 MGARP RP11-136H13.2 AL590763.5 RP11-215D10.1 IGHEP2 PHB1P8 RP11-349G13.3 KCNJ1 TGM5 RP1-145M24.1 CH17-333M13.1 HMGB3P17 ATP8A2P1 CT45A3 RP1-20I3.3
AC013403.13 MTCL1P1 MC4R BTF3P8 RP11-1072N2.2 AC092106.1 PPIAP21 DUSP8P2 GSTM2 MINAR1 CTD-2528L19.4 POP1 AC007679.4 NACAP2 CT45A10 CT45A5 AC104843.4 CTNNA2 FAM163B DMP1 AC073310.4 MGAT2P2 ZSCAN5B PRDX3P2 TBL1YP1
HINT1P2 RP11-122L4.2 RP11-680E19.2 GNG8 TCF24 UBL4A RP11-1137G4.4 RP11-123J14.1 RP11-551L14.7 RP11-307P22.1 ROBO2 PPIAP28 TSEN15 RP1-161C16.1 TCF3P1 GTF2IP23 RP11-344L21.1 PES1P2 RPL7AP71 SLC10A3 CTAG2 RPL30P15 HSPD1P11 MTND3P10 MGAT2P1
